microRNA set: UVRAG
Species: Homo sapiens
Database: miEAA, miRTarBase mature

microRNAs (13):
- hsa-miR-130b-3p
- hsa-miR-183-5p
- hsa-miR-192-5p
- hsa-miR-203a-3p
- hsa-miR-203a-5p
- hsa-miR-205-5p
- hsa-miR-215-5p
- hsa-miR-301a-3p
- hsa-miR-32-5p
- hsa-miR-33a-5p
- hsa-miR-615-3p
- hsa-miR-92a-3p
- hsa-miR-92b-3p
